Organism: Homo sapiens
Source: singleCellBase
Tissue: Tibial articular cartilages

Markers, PMID 32616761 (2):
COL1A1 COL1A2

Cell type: Fibrosis, Tibial articular cartilages
Subtypes: Fibrous matrix
Papers: Synovial cell cross-talk with cartilage plays a major role in the pathogenesis of osteoarthritis
